Transcription factor: ZNF439 (zinc finger protein 439)
Species: Homo sapiens
Database: ChEA3 tissue library, liver
Content: genes co-expressed with the factor in samples of this tissue

Co-expressed genes (300):
CRACR2A, HAUS3, ANKRD36, VAV3, ARID2, ZNF430, SUPT20H, ATF7IP, ZNF101, S100PBP, ARID1B, ZNF431, ZNF43, SMAD2, KMT2A, ZNF250, KMT2C, ZSCAN30, ZNF708, KMT2E, PACRGL, VPS13B, BPTF, GUSBP3, LRCH3,
ODF2L, CTD-2369P2.10, HACE1, ANKRD36B, MED13L, FAM13B, ZNF292, KAT6B, RSRC2, PAPOLG, ANKRD44, USP33, ZNF426, ZFP30, FRYL, MIPOL1, ZNF257, EPC1, ZNF440, ZNF8, RUNX1, KPNA5, ARSG, TBC1D8B, ATRX,
MSI2, ZNF107, NDE1, RABGAP1, MBD5, STARD9, RAPGEF6, ASTN2, MDM4, RPAP2, ATP9B, MAPKAPK5, TENT2, ZNF736, ORC4, ZNF829, CNOT2, RHOH, PEAK1, DMTF1, CFLAR, SPICE1, AGO3, ATAD2B, RASA1,
FAM227A, CHD9, PKNOX1, ZNF221, ZNF766, INTU, REV3L, FAM241A, THUMPD2, LATS1, OPHN1, LRBA, KCNQ5, ZNF836, CEP126, SRRM1, RP11-124L9.2, SETD2, ZFP82, RP11-1264N5.1, ZNF91, NSD3, ZNF85, SHPRH, ZNF382,
PPWD1, NEDD4, ARHGAP15, ANKRD36C, STAP1, CLASP1, ZNF667, DIP2A, GATA3, KDM5A, PDE7A, GARIN3P1, MTF2, WDR31, ZFC3H1, TMEM45A, CEP135, SFT2D2, CNTRL, HTN1, USP34, ZNF737, RP5-1000K24.2, N4BP2L2, PCNX4,
ZNF793, KIR3DX1, PDS5B, WDPCP, NOPCHAP1, TBCK, ZNF236, BCAS4, RP11-767L7.1, GPATCH2L, KLF8, C5orf63, ZNF567, ZNF347, ZMYM6, RUFY2, CCDC144BP, GK5, ALMS1, ASH1L, GSG1, PHC3, FSIP2, SMG1P5, ZNF506,
PARP11, AP3B1, TESPA1, AC004813.1, LA16C-431H6.6, ZNF610, GIT2, ZNF266, MCTP2, ZNF621, C2orf81, DCAF16, RP11-449H3.3, CYSLTR1, TET2, ZNF227, ATM, SCAI, ARHGEF6, ITPRIPL1, MTND3P8, RFX7, OR4S1, ZNF37BP, PROX2,
ZNF461, ZNF844, AC008074.1, FER, AC007040.11, PIAS2, ZNF551, ZNF619, ZMYND8, ZNF835, ZNF571, OR14A16, ZNF791, PMS1, ZNF519, SLF2, ZNF2, CEP68, IKZF2, ZNF264, THOC2, RP11-705C15.2, ZEB2, MORC4, ZNF396,
ZNF562, ARID4B, ZNF445, PCSK7, CHD2, NIPBL, CSPG4P12, AL023806.1, ZNF555, TTC21B, RP11-124L9.1, ZNF200, CYB5R4, EBF3, RP11-286N22.8, ZNF671, EMSY, PPP1R12A, HELB, PRDM2, RP11-497H16.5, SLC25A12, SPEF2, TMEM212, TMEM182,
TSKS, PBX1, TCEANC2, CD79B, GMEB1, CCP110, PHF20, ZNF660, CYB5R5, ASB3, CTC-260E6.2, SIDT1, RP11-113C12.8, PTPRA, HERC1, SLC24A1, ZNF407, FAM228B, SLC15A2, BLOC1S6, NKTR, PSMD10P1, PPP5D1P, KIAA0586, ZNF419,
RPS6KA5, AC136352.1, SLFN12L, DOCK8, NAA16, TRBV12-1, YLPM1, RP11-153M7.3, MTND5P34, SYCP2, OGA, RP11-138A23.1, MACF1, CIMIP5, C4orf36, NOS1, USP37, ZNF568, PIAS1, CARF, THUMPD1, GPBP1, KAT6A, ZNF233, ZNF846,
ZNF827, MYB, CHST12, DYM, ZNF767P, ZNF714, LDHAL6CP, TNRC18P1, KB-1562D12.2, DOCK2, LNPEP, RUBCN, TANC2, SEMA4D, FANCM, LOC102724594, UBR5, SYTL1, CARD8, SIGLEC21P, SCAF8, IKZF1, PCDHA4, SMG1P3, ELAPOR1
